Organism: Drosophila melanogaster
Source: Gene Ontology annotations
Aspect: molecular function
Evidence codes: IBA biological aspect of ancestor; IDA direct assay; IEA electronic annotation; ISS sequence or structural similarity; TAS traceable author statement

Genes annotated directly (1):
- v (vermilion): enables, TAS PMID:12815723; IDA PMID:23333332; IEA; ISS; 1 more

GO term: L-tryptophan 2,3-dioxygenase activity
Catalysis of the reaction: L-tryptophan + O2 = N-formyl-L-kynurenine.
Identifier: GO:0004833
Synonyms: indoleamine-pyrrole 2,3-dioxygenase activity; tryptophan 2,3-dioxygenase activity
Parent terms: is a oxidoreductase activity, acting on single donors with incorporation of molecular oxygen, incorporation of two atoms of oxygen
